Organism: Escherichia coli K-12 MG1655
Source: iModulonDB, dataset modulome
Method: independent component analysis of an RNA expression compendium
Expression variance explained: 0.23%

Member genes:
- proV (b2677): glycine betaine ABC transporter ATP binding subunit ProV [Inorganic ion transport and metabolism]
- proW (b2678): glycine betaine ABC transporter membrane subunit ProW [Inorganic ion transport and metabolism]
- proX (b2679): glycine betaine ABC transporter periplasmic binding protein ProX [Amino acid transport and metabolism]
- ygaY (b2681): putative transporter YgaY, N-terminal fragment [Amino acid transport and metabolism]

iModulon: Osmoprotectant iModulon
Regulator: RpoS+ppGpp+IHF+H-NS
Function: Transport of osmoprotectant glycine betaine
Category: Envelope Stress
Overlap with the known regulon: precision 75%, recall 38%
